Organism: Homo sapiens
Source: Harmonizome dataset dbGAP Gene-Trait Associations
Set type: trait
Association: gene-trait associations curated from genetic association studies
Measurement: genetic association by data aggregation from genome-wide association and other genetic association studies

Genes (25):
- DOT1L (DOT1 like histone lysine methyltransferase)
- STAT4 (signal transducer and activator of transcription 4)
- TAS1R1 (taste 1 receptor member 1)
- MSANTD2 (Myb/SANT DNA binding domain containing 2)
- SBF2 (SET binding factor 2)
- N4BP2 (NEDD4 binding protein 2)
- KATNB1 (katanin regulatory subunit B1)
- SLC6A6 (solute carrier family 6 member 6)
- RARB (retinoic acid receptor beta)
- CDKN2A (cyclin dependent kinase inhibitor 2A)
- ALAD (aminolevulinate dehydratase)
- PYCR2 (pyrroline-5-carboxylate reductase 2)
- FRMD6 (FERM domain containing 6)
- FGD3 (FYVE, RhoGEF and PH domain containing 3)
- CDH13 (cadherin 13)
- PTGER3 (prostaglandin E receptor 3)
- BTBD9 (BTB domain containing 9)
- CDKN1A (cyclin dependent kinase inhibitor 1A)
- KLK11 (kallikrein related peptidase 11)
- PDSS2 (decaprenyl diphosphate synthase subunit 2)
- PDE11A (phosphodiesterase 11A)
- MAN1A1 (mannosidase alpha class 1A member 1)
- PPP2R2C (protein phosphatase 2 regulatory subunit Bgamma)
- CAPSL (calcyphosine like)
- MIPOL1 (mirror-image polydactyly 1)

Set: Basophils
